# biliberdin reductase (NADH) activity

Organism: Macaca mulatta
Source: Gene Ontology annotations
Aspect: molecular function
Evidence codes: IEA electronic annotation

Catalysis of the reaction: bilirubin IXalpha + NAD+ = biliverdin IXalpha + NADH+ H+.

Genes annotated directly (1):
- BLVRA (biliverdin reductase A): enables, IEA

Identifier: GO:0106276
Synonyms: biliberdin reductase (NAD+) activity
Parent terms: is a biliverdin reductase [NAD(P)H] activity
